GO term: TRAIL-activated apoptotic signaling pathway
Species: Mus musculus
Database: Gene Ontology annotations
Description: An extrinsic apoptotic signaling pathway initiated by the binding of the ligand TRAIL (tumor necrosis factor-related apoptosis-inducing ligand) to a death receptor on the cell surface.
Identifier: GO:0036462
Synonyms: TRAIL-activated extrinsic apoptotic signaling pathway; TRAIL-induced apoptotic signaling pathway; tumor necrosis factor-related apoptosis-inducing ligand apoptotic signaling pathway
Parent terms: is a extrinsic apoptotic signaling pathway via death domain receptors
Aspect: biological process
Evidence codes: IBA biological aspect of ancestor; IEA electronic annotation; ISO sequence orthology; ISS sequence or structural similarity

Genes annotated directly (9):
- Casp8 (caspase 8): involved in, IEA; ISO
- Fadd (Fas associated via death domain): involved in, IEA; ISO
- Prnp (prion protein): involved in, ISO; IEA
- Spi1 (Spi-1 proto-oncogene): acts upstream of positive effect, ISO
- Tnfrsf10b (tumor necrosis factor receptor superfamily, member 10b): involved in, IBA
- Tnfrsf22 (tumor necrosis factor receptor superfamily, member 22): involved in, IBA
- Tnfsf10 (tumor necrosis factor (ligand) superfamily, member 10): acts upstream of or within, ISO | involved in, IEA; ISO
- Tradd (TNFRSF1A-associated via death domain): acts upstream of or within, ISO | involved in, IEA; ISO
- Zdhhc3 (zinc finger, DHHC domain containing 3): acts upstream of or within, ISO | involved in, ISS; IEA; ISO
